Organism: Homo sapiens
Source: Harmonizome dataset GO Biological Process Annotations 2025
Set type: biological process
Association: gene-biological process associations from curated gene annotations
Measurement: association by literature curation

Genes (17):
- AGTR2 (angiotensin II receptor type 2)
- AGXT (alanine--glyoxylate aminotransferase)
- APOE (apolipoprotein E)
- ATP2B4 (ATPase plasma membrane Ca2+ transporting 4)
- CD36 (CD36 molecule (CD36 blood group))
- DDAH1 (dimethylarginine dimethylaminohydrolase 1)
- FPR1 (formyl peptide receptor 1)
- GUCY1A1 (guanylate cyclase 1 soluble subunit alpha 1)
- GUCY1B1 (guanylate cyclase 1 soluble subunit beta 1)
- INS (insulin)
- KCNC2 (potassium voltage-gated channel subfamily C member 2)
- NANOS1 (nanos C2HC-type zinc finger 1)
- NANOS2 (nanos C2HC-type zinc finger 2)
- NANOS3 (nanos C2HC-type zinc finger 3)
- NDNF (neuron derived neurotrophic factor)
- RILPL1 (Rab interacting lysosomal protein like 1)
- THBS1 (thrombospondin 1)

Gene list: nitric oxide mediated signal transduction
Any intracellular signal transduction in which the signal is passed on within the cell via nitric oxide (NO). Includes synthesis of nitric oxide, receptors/sensors for nitric oxide (such as soluble guanylyl cyclase/sGC) and downstream effectors that further transmit the signal within the cell. Nitric oxide transmits its downstream effects through either cyclic GMP (cGMP)-dependent or independent mechanisms. (Gene Ontology, GO_0007263)
Link: http://amigo.geneontology.org/amigo/term/GO:0007263
